Organism: Xenopus tropicalis
Source: Gene Ontology annotations
Aspect: molecular function
Evidence codes: IBA biological aspect of ancestor; IEA electronic annotation

Genes annotated directly (2):
- lfng: enables, IEA; IBA
- rfng: enables, IEA; IBA

GO term: O-fucosylpeptide 3-beta-N-acetylglucosaminyltransferase activity
Catalysis of the transfer of a beta-D-GlcNAc residue from UDP-D-GlcNAc to the fucose residue of a fucosylated protein acceptor.
Identifier: GO:0033829
Parent terms: is a acetylglucosaminyltransferase activity
